Organism: Homo sapiens
Source: miEAA, miRPathDB Reactome mature

microRNAs (3):
- hsa-miR-4649-5p
- hsa-miR-6729-5p
- hsa-miR-1-3p

microRNA set: Diseases associated with N-glycosylation of proteins
